inorganic anion transport (GO:0015698)
Caenorhabditis elegans, WormEnrichr library Coexpression Predicted GO Biological Process 2018

Set type: genes predicted for the term from their co-expression with genes already linked to it

Genes (200):
flp-13, acr-15, unc-7, unc-18, scd-2, snt-4, dop-3, pde-3, nac-3, daf-37, camt-1, dgk-1, rbf-1, slo-1, kin-2, npr-3, trp-2, soc-2, jnk-1, gpcp-1, acy-1, feh-1, amt-3, pkc-2, trk-1,
lgc-39, F21D12.3, tax-6, ptl-1, flp-3, cca-1, F54C9.7, lin-14, mgl-2, clip-1, hif-1, egl-36, gbb-1, kcnl-2, K09E9.4, unc-64, cmk-1, dlk-1, twnk-1, ida-1, unc-25, tag-180, lgc-46, hlh-30, unc-9,
pdfr-1, kin-36, twk-17, nlp-14, lgc-56, madd-4, gcy-28, sbt-1, lron-14, aex-3, pat-12, pde-1, cal-4, unc-104, dop-5, aldo-1, unc-2, syd-1, dkf-2, tbc-16, mca-3, hlh-11, rab-3, ceh-18, egl-23,
eat-4, kin-1, unc-36, egl-19, bug-1, gar-3, dyn-1, mlc-1, sng-1, rimb-1, unc-103, F10E7.9, tom-1, unc-14, avr-14, sem-4, unc-10, sol-1, glc-3, unc-41, unc-96, nca-2, avr-15, grk-2, mef-2,
gar-1, cpna-4, ist-1, cpna-5, ccch-1, cab-1, plc-1, pde-6, glr-5, tbc-8, ipp-5, klu-1, mrp-1, unc-58, kcc-2, mgl-3, cccp-1, rga-6, mec-1, marc-5, snt-5, snt-3, kin-29, snf-11, cdka-1,
gbb-2, slo-2, egl-8, gnrr-4, gpa-7, lgc-58, tmc-1, jph-1, ras-1, daf-5, egl-10, dop-2, tyra-3, nlg-1, twk-43, ncx-4, dyc-1, ace-2, olrn-1, tni-4, sta-1, snf-3, ckr-2, mec-2, hda-4,
abts-3, deg-3, sad-1, cdk-14, qui-1, saeg-1, unc-17, unc-80, dhhc-2, flp-9, unc-43, lgc-50, lin-2, npr-28, ubc-17, madf-9, unc-13, frm-3, snt-1, pkc-1, gar-2, aex-6, pde-4, lin-18, npr-16,
M03C11.1, unc-82, flp-18, gpa-3, acy-2, cho-1, cha-1, egl-2, nkb-3, trak-1, unc-77, vha-5, mca-2, egl-21, trp-1, ccb-1, klu-2, tpa-1, unc-79, aat-5, dop-1, unc-47, flp-1, unc-49, nep-2
